Organism: Homo sapiens
Source: Harmonizome dataset GeneRIF Biological Term Annotations
Set type: biological term
Association: gene-biological term associations from literature-supported statements describing functions of genes
Measurement: association by literature curation

Genes (14):
- CTSB (cathepsin B)
- CST3 (cystatin C)
- CD27 (CD27 molecule)
- ALK (ALK receptor tyrosine kinase)
- GNAQ (G protein subunit alpha q)
- BRAF (B-Raf proto-oncogene, serine/threonine kinase)
- MUC1 (mucin 1, cell surface associated)
- TP53 (tumor protein p53)
- TTR (transthyretin)
- MIR182 (microRNA 182)
- EGFR (epidermal growth factor receptor)
- B2M (beta-2-microglobulin)
- TERT (telomerase reverse transcriptase)
- CTSH (cathepsin H)

Gene list: leptomeningeal
